Organism: Homo sapiens
Source: Harmonizome dataset GeneSigDB Published Gene Signatures
Set type: PubMedID
Association: gene-PubMedID associations by PubMedID of publication reporting gene signature
Measurement: association by data aggregation

Genes (88):
ABL1, ACTR2, AK4P3, ALAS1, AP2S1, ATP5F1A, ATP6V0D1, BAX, BRD2, CBX6, CLK2, CLPTM1, CLTB, CRABP1, CTBP1, CTNNA1, CUL1, CYBA, DDB1, DDOST, DDX19A, DDX23, DICER1, DRAP1, EIF2AK2,
EIF4A1, EIF5B, EMP3, EOLA2, EP400, ERGIC3, FAM168B, FARSA, FBL, FBXL14, FCGRT, FIBP, FLII, FUS, GNB2, GPX4, GRN, HSD17B4, LIMK2, LOXL1, LSM7, LYST, MGST3, MRPS12, MUC1,
NDUFS7, P4HB, PCBP1, PDLIM5, PGAP2, PPP2R1A, PRIM2, PRKDC, RAB31, RABAC1, RALY, RAP1GDS1, RBPMS, RER1, SAFB2, SAMM50, SDC4, SDF2, SGSH, SIKE1, SLC25A1, SLC25A10, SMN1, SPC25, SRSF4,
STXBP2, TFAP4, TLE5, TNPO1, TRAK2, UBE2M, UBE2S, VAPB, VWF, WDR45B, ZBTB20, ZNF3, ZNHIT1

Gene list: 12907009-SuppTable
Study: PMID:12907009
Link: http://genesigdb.org/genesigdb/signaturedetail.jsp?signatureId=12907009-SuppTable
